Organism: Rattus norvegicus
Source: Gene Ontology annotations
Aspect: biological process
Evidence codes: IBA biological aspect of ancestor; IDA direct assay; IEA electronic annotation; IMP mutant phenotype; ISO sequence orthology; ISS sequence or structural similarity; NAS non-traceable author statement

Genes annotated directly (13):
- Grik2: involved in, NAS PMID:34706237; NAS PMID:34739836; IEA; ISO
- Grik3: involved in, NAS PMID:31311973; NAS PMID:34706237; ISO
- Grin2a: involved in, ISO
- Gnaq (G protein subunit alpha q): acts upstream of or within, ISO | involved in, IBA
- Grik5: involved in, NAS PMID:34706237
- Slc1a1 (solute carrier family 1 member 1): involved in, ISO
- Sstr1 (somatostatin receptor 1): acts upstream of or within, ISO
- Grm2: involved in, IMP (occurs in astrocyte of the cerebral cortex) PMID:28392297
- Kcnb1 (potassium voltage-gated channel subfamily B member 1): involved in, IDA PMID:19077057
- Fmr1 (fragile X messenger ribonucleoprotein 1): involved in, IDA PMID:9144248; IEA; ISO
- Plcb1 (phospholipase C beta 1): involved in, ISS; IEA; ISO
- Ncstn (nicastrin): acts upstream of or within, ISO
- Grik1: involved in, NAS PMID:34706237

Shown not to apply (1):
- Gna11 (G protein subunit alpha 11): acts upstream of or within, ISO

Complexes and other annotated entities (12):
- GluK1 glutamate ionotropic kainate-type receptor complex: involved in, NAS PMID:34706237
- GluK1-GluK2 glutamate ionotropic kainate-type receptor complex: involved in, NAS PMID:34706237
- GluK1-GluK2-GluK3-GluK5 glutamate ionotropic kainate-type receptor complex: involved in, NAS PMID:34706237
- GluK1-GluK2-GluK5 glutamate ionotropic kainate-type receptor complex: involved in, NAS PMID:34706237
- GluK1-GluK3 glutamate ionotropic kainate-type receptor complex: involved in, NAS PMID:34706237
- GluK1-GluK3-GluK5 glutamate ionotropic kainate-type receptor complex: involved in, NAS PMID:34706237
- GluK1-GluK5 glutamate ionotropic kainate-type receptor complex: involved in, NAS PMID:34706237
- GluK2 glutamate ionotropic kainate-type receptor complex: involved in, NAS PMID:34739836
- GluK2-GluK3 glutamate ionotropic kainate-type receptor complex: involved in, NAS PMID:34706237
- GluK2-GluK5 glutamate ionotropic kainate-type receptor complex: involved in, NAS PMID:34706237
- GluK3 glutamate ionotropic kainate-type receptor complex: involved in, NAS PMID:31311973
- GluK3-GluK5 glutamate ionotropic kainate-type receptor complex: involved in, NAS PMID:34706237

Further genes annotated to more specific terms (41):
Adrb2, App, Atp1a3, Camk2a, Cdk5r1, Cln3, Dlg4, Dorip1, Fyn, Gria1, Gria2, Gria3, Gria4, Grid1, Grid2, Grik4, Grin1, Grin2b, Grin2c, Grin2d, Grin3a, Grin3b, Grm1, Grm3, Grm4,
Grm5, Grm6, Grm7, Grm8, Homer1, Homer2, Homer3, Lrrc15, Mef2c, Nlgn1, Nrxn1, Plp1, Ptk2b, Rasd1, Shank1, Trpm1

GO term: glutamate receptor signaling pathway
The series of molecular signals initiated by the binding of glutamate to its receptor on the surface of a target cell, and ending with the regulation of a downstream cellular process, e.g. transcription.
Identifier: GO:0007215
Synonyms: glutamate signaling pathway; glutamate signalling pathway
Parent terms: is a cell surface receptor signaling pathway
Child terms with annotated genes: G protein-coupled glutamate receptor signaling pathway (15); ionotropic glutamate receptor signaling pathway (34)
